hemal spine
Danio rerio, Alliance of Genome Resources curated wild-type expression

Hemal spines are extensions of hemal arches in the ventral skeletogenous septum of the caudal region.

Identifier: ZFA:0001364
Synonyms: haemal spine
Parent terms: is a endochondral bone; part of hemal arch
Aspect: zebrafish anatomy

Genes expressed here (2):
- sox9a (SRY-box transcription factor 9a): (Larval:Day 6, RNA in situ) PMID:17948314; (Larval:Days 7-13, RNA in situ) PMID:17948314
- nkx3-2 (NK3 homeobox 2): (Larval:Days 14-20, RNA in situ) PMID:17948314
